vacuolar proton-transporting V-type ATPase complex
Schizosaccharomyces pombe, Gene Ontology annotations

A proton-transporting two-sector ATPase complex found in the vacuolar membrane, where it acts as a proton pump to mediate acidification of the vacuolar lumen.

Identifier: GO:0016471
Synonyms: vacuolar hydrogen-translocating V-type ATPase complex
Parent terms: is a proton-transporting V-type ATPase complex; part of vacuolar membrane
Child terms with annotated genes: vacuolar proton-transporting V-type ATPase, V0 domain (7); vacuolar proton-transporting V-type ATPase, V1 domain (8)
Aspect: cellular component
Evidence codes: IBA biological aspect of ancestor; IEA electronic annotation

Genes annotated directly (4):
- vma6 (V-type ATPase V0 subunit d): part of, IBA
- vma10 (V-type ATPase V1 domain subunit G): part of, IEA
- vph1 (V-type ATPase V0 subunit a): part of, IBA
- vma8 (V-type ATPase V1 subunit D): part of, IBA

Further genes annotated to more specific terms (11):
vma2 vma16 vma1 vma9 vma13 vma3 vma4 vma5 vma11 vma7 SPOM_SPAC2F3.18C
